Organism: Homo sapiens
Source: ChEA3 tissue library, endocrine glands
Content: genes co-expressed with the factor in samples of this tissue

Co-expressed genes (300):
C1orf105, ERMN, KRT1, GRM1, PCDHB16, MXI1, DNAJA4, RP11-570G20.1, RBMY2FP, PIGC, GMPR, HNRNPA1P42, RP11-366M4.15, FBXO4, YBX1P6, RP11-34P13.16, SLC6A11, RP11-344N17.12, ZNF971P, RP11-478C6.1, CTD-2575K13.6, RP11-126O22.1, AC002075.4, CTD-2561J22.1, RP11-430H12.2,
CTB-50E14.5, STX2, ATP6V0CP3, LLNLF-176F2.1, RP11-297L17.6, RD3, SLC25A18, CLEC1A, LIPC, CELP, CASTOR3P, TAF7, PRDX2P1, BAHD1, SPATA21, SLC2A1, DISP3, PTAFR, HEMGN, IZUMO2, RADX, SLC25A26, FAH, ZUP1, RP11-291L22.9,
TMEM11, SNCA, SLX1B, ANKRA2, RTKN2, CLLU1, CCDC197, FECH, MCRIP1, GSTO2, YBX1P10, EEF1A1P14, TCEA1P2, CIAO3, TMC1, CHP2, RP11-175B9.2, MTND1P10, MRPL12, AAMDC, HSPA12A, C14orf39, BCAS4, BLVRB, HBBP1,
STRADB, MPP1, THAP2, HNRNPA1P8, RP11-544M22.13, IMPA2, MIMS2, COG4, RP11-52B19.10, FTH1P21, SULT1C4, FBXO7, C16orf95, RP11-100N21.1, DCUN1D1, RP11-887P2.3, RP11-599B13.6, IGHVII-23-1, CLCC1, BTG3, CPS1, RP11-624J6.2, PFN1P1, SMYD4, ZNF667,
FBXO43, KLHL35, CHRNB4, ZNF347, ARHGEF9, GTF2IP13, SLC6A16, KLHDC1, PLEKHJ1, ICOSLG, KIF19, RPS14P8, MICU2, TRMT6, SCAPER, GOLGA8R, IQCC, PITHD1, ZNF266, WDR17, ZFP30, GSTT4, IARS2P1, RUVBL1, MRPL22,
C1orf50, SLC13A1, PANO1, AHI1, SELENOK, CETN2, ZRSR2, ARPC1A, ISCA1, RPSAP54, FTH1P5, AC019109.1, POMC, SIMC1, GABRA2, C1orf167, TKFC, PRRT3, RP11-226E21.4, GADD45GIP1, MED12L, DNAI7, NFE2L2, TBC1D17, SCAND1,
PAM16, SLC25A51, POLR2G, PLEKHM3, ZNF547, ARID1A, ZNF614, SLC25A39, ZDHHC24, ZC2HC1C, CRX, RBM8A, DCAF10, FAM47E, CICP27, PPP2R3B, HAUS1, SLC27A5, ADH4, WDR83OS, AMD1P4, WNK4, RP11-486A14.1, AC104389.1, ISCA1P1,
CELF5, VAMP2, BPNT1, AC016712.1, MEFV, KLHL42, SDHAF4, PRKN, RNF125, KATNAL2, C18orf32, RP11-390M11.1, BAG6, ZSCAN12, ATP5F1EP2, AASS, DDX25, RILPL1, KCNG1, CNEP1R1, RP11-96C23.11, OCIAD2, CASD1, MAPK1, SEPTIN7P2,
RPL21P134, PSME4, SLX1A, TRIP13, AC069542.1, SEPTIN1, DDX55, SANBR, BOLA2B, LRRC37A, CLCN3, MSRB3, COA4, HBG1, FOXK2, AHSP, ZFAND5, KRT18P59, FBXW8, MRPS11, LA16C-3G11.7, AC139143.2, TAF1A, KLHL36, RPSAP44,
SMPD3, PIGX, KCNN1, NREP, BKGD, IRAG1, UBB, RHD, IFT122, SLC35E2A, TIPE1, QRSL1, RPL7P44, GAB1, CAB39, AL513523.1, AL513523.2, SPAG7, GRK3, TRIM52, TRERF1, CTD-2542C24.2, GLRX5, PGAM1P5, DGCR5,
FNBP1P1, HBG2, CCL22, HBB, SLC36A2, GRK4, GLB1L, GABARAPL1, YWHAQP5, RAB36, DDB1, TOGARAM2, BOLA2, RP11-648O15.1, IL10RB, ZNF737, PRDM15, CMB9-22P13.1, FAM184B, ANXA3, GNG4, ZNF529, ZNF43, RAP2C, RP11-34P1.1,
KIAA0232, RP11-568K15.1, TRIQK, CTC-260F20.3, CCNDBP1, ZNF286A, EIF1AY, CCDC40, MITD1, KCTD2, GFAP, F2RL3, DHRS4L2, ARL4A, KIR3DX1, DENND1A, HBA2, ELAPOR1, C15orf40, CFAP300, ZNF483, DSG3, COQ6, SLC24A4, SFMBT1

Transcription factor: KLF3 (KLF transcription factor 3)
